Set: ATP transport (GO:0015867)
Species: Saccharomyces cerevisiae
Database: YeastEnrichr library GO Biological Process 2018
Set type: genes annotated to a Gene Ontology biological process

Genes (21):
VPS20 SRN2 DID4 SNF7 BUL1 LTV1 STP22 ANT1 VPS28 MVB12 HSE1 VPS36 VPS24 BRO1 PET9 VPS27 SAL1 DOA4 MCD4 SNF8 VPS25
